# positive regulation of T cell mediated cytotoxicity (GO:0001916)

Organism: Mus musculus
Source: miEAA, GO Annotations indirect mature

microRNAs (98):
- mmu-miR-105
- mmu-miR-10a-5p
- mmu-miR-10b-5p
- mmu-miR-1194
- mmu-miR-1195
- mmu-miR-1199-5p
- mmu-miR-122-5p
- mmu-miR-1224-5p
- mmu-miR-124-3p
- mmu-miR-126a-5p
- mmu-miR-134-5p
- mmu-miR-148a-3p
- mmu-miR-148b-3p
- mmu-miR-149-5p
- mmu-miR-150-5p
- mmu-miR-152-3p
- mmu-miR-155-5p
- mmu-miR-17-5p
- mmu-miR-181a-5p
- mmu-miR-181b-5p
- mmu-miR-181c-5p
- mmu-miR-181d-5p
- mmu-miR-1894-5p
- mmu-miR-1896
- mmu-miR-1904
- mmu-miR-194-5p
- mmu-miR-1960
- mmu-miR-1968-5p
- mmu-miR-216b-5p
- mmu-miR-24-3p
- mmu-miR-291a-3p
- mmu-miR-291a-5p
- mmu-miR-291b-5p
- mmu-miR-294-3p
- mmu-miR-295-3p
- mmu-miR-298-5p
- mmu-miR-302a-3p
- mmu-miR-302b-3p
- mmu-miR-302d-3p
- mmu-miR-3058-5p
- mmu-miR-3074-1-3p
- mmu-miR-3075-5p
- mmu-miR-3077-3p
- mmu-miR-3079-5p
- mmu-miR-3082-5p
- mmu-miR-3089-5p
- mmu-miR-30e-5p
- mmu-miR-3100-3p
- mmu-miR-3106-5p
- mmu-miR-3110-5p
- mmu-miR-324-3p
- mmu-miR-328-3p
- mmu-miR-329-3p
- mmu-miR-331-3p
- mmu-miR-335-5p
- mmu-miR-339-5p
- mmu-miR-3471
- mmu-miR-3473c
- mmu-miR-3473d
- mmu-miR-3475-3p
- mmu-miR-34b-5p
- mmu-miR-362-3p
- mmu-miR-377-3p
- mmu-miR-378a-3p
- mmu-miR-409-3p
- mmu-miR-466b-5p
- mmu-miR-466c-5p
- mmu-miR-466d-5p
- mmu-miR-466f-5p
- mmu-miR-466h-3p
- mmu-miR-466i-3p
- mmu-miR-466i-5p
- mmu-miR-466k
- mmu-miR-466l-5p
- mmu-miR-466o-5p
- mmu-miR-486a-5p
- mmu-miR-486b-5p
- mmu-miR-493-3p
- mmu-miR-509-5p
- mmu-miR-511-3p
- mmu-miR-5114
- mmu-miR-5125
- mmu-miR-5127
- mmu-miR-5133
- mmu-miR-5135
- mmu-miR-542-3p
- mmu-miR-544-3p
- mmu-miR-546
- mmu-miR-568
- mmu-miR-592-5p
- mmu-miR-665-3p
- mmu-miR-669n
- mmu-miR-673-3p
- mmu-miR-674-5p
- mmu-miR-706
- mmu-miR-709
- mmu-miR-712-5p
- mmu-miR-876-5p
